Phenotype: hermaphrodite fertility variant
Species: Caenorhabditis elegans
Database: WormBase phenotype annotations
Description: Hermaphrodites exhibit variations in the time of onset or duration of the fertile period, or variations in the production of viable offspring, including number and state of fertilized eggs laid, compared to controls.
Identifier: WBPhenotype:0000806
Parent terms: is a fertility phenotype
Child terms with annotated genes: dead eggs laid (95); brood size variant (1325); hermaphrodite fertility reduced (1077)
Further genes annotated only to more specific terms: 2161

Genes whose perturbation gives this phenotype (19):
- cul-5 (Cullin-5): (RNAi) WBPaper00028947
- unc-31 (Calcium-dependent secretion activator): (RNAi) WBPaper00048435
- eri-3 (Reverse transcriptase domain-containing protein): (allele) WBPaper00000495
- age-1 (Phosphatidylinositol 3-kinase age-1): (allele) WBPaper00038523
- mib-1 (RING-type domain-containing protein): (allele) WBPaper00000495
- fer-1 (C2 domain-containing protein;Sperm vesicle fusion protein fer-1): (allele) WBPaper00000495
- rbx-2 (RING-box protein 2): (RNAi) WBPaper00028947
- phm-2 (Pharyngeal muscle protein 2): (allele) WBPaper00038523
- daf-2 (Insulin-like receptor subunit beta;Protein kinase domain-containing protein;receptor protein-tyrosine kinase): (RNAi) WBPaper00005488
- mev-1 (Succinate dehydrogenase cytochrome b560 subunit, mitochondrial): (allele) WBPaper00034705
- cec-4 (Chromo domain-containing protein cec-4): (RNAi) WBPaper00065275
- F32E10.5 (Tudor domain-containing protein): (RNAi) WBPaper00065275
- T01B7.13 (uncharacterized protein): (RNAi) WBPaper00065275
- fer-7: (allele) WBPaper00000495
- fer-6: (allele) WBPaper00000495
- cyn-11 (Peptidyl-prolyl cis-trans isomerase 11): (RNAi) WBPaper00065275
- zyg-13: (allele) WBPaper00000495
- clec-87 (C-type lectin domain-containing protein 87): (RNAi) WBPaper00065275
- let-23 (Receptor tyrosine-protein kinase let-23;receptor protein-tyrosine kinase): (allele) WBPaper00002375
